GO term: ribonuclease III activity
Species: Homo sapiens
Database: Gene Ontology annotations
Description: Catalysis of the endonucleolytic cleavage of RNA with 5'-phosphomonoesters and 3'-OH termini; makes two staggered cuts in both strands of dsRNA, leaving a 3' overhang of 2 nt.
Identifier: GO:0004525
Parent terms: is a RNA endonuclease activity producing 5'-phosphomonoesters, hydrolytic mechanism; is a double-stranded RNA-specific ribonuclease activity
Aspect: molecular function
Evidence codes: EXP inferred from experiment; IBA biological aspect of ancestor; IDA direct assay; IEA electronic annotation; IKR key residues; TAS traceable author statement

Genes annotated directly (2):
- DICER1 (dicer 1, ribonuclease III): enables, EXP PMID:12411504; EXP PMID:12411505; EXP PMID:17920623; IDA PMID:21753850; 3 more
- DROSHA (drosha ribonuclease III): enables, IDA PMID:14508493; EXP PMID:15565168; IDA (part of primary miRNA processing) PMID:15574589; EXP PMID:26027739; 3 more

Shown not to apply (1):
- MRPL44 (mitochondrial ribosomal protein L44): enables, IKR PMID:11551941

Complexes and other annotated entities (1):
- Microprocessor complex: enables, IDA PMID:15574589
